Organism: Rattus norvegicus
Source: miEAA, GO Annotations indirect mature

microRNAs (3):
rno-miR-124-3p, rno-miR-17-5p, rno-miR-98-5p

microRNA set: CCR5 chemokine receptor binding (GO:0031730)
